Gene list: PMC4008360 F3
Species: Homo sapiens
Database: Enrichr library PFOCR Pathways 2023
Study: PMC4008360
Set type: genes read from a pathway figure of a published paper
Resource: https://pfocr.wikipathways.org/

Genes (9):
ENPP4 IL11 DRD2 WDR35 MYZAP CREB1 CA13 CSPP1 CAR13
